# G-protein beta-subunit binding

Organism: Mus musculus
Source: Gene Ontology annotations
Aspect: molecular function
Evidence codes: IBA biological aspect of ancestor; IDA direct assay; IEA electronic annotation; ISO sequence orthology; ISS sequence or structural similarity

Binding to a G-protein beta subunit.

Genes annotated directly (14):
- F2rl1 (F2R like trypsin receptor 1): enables, IDA PMID:20215560
- Rgs11 (regulator of G-protein signaling 11): enables, ISO
- Rasd1 (RAS, dexamethasone-induced 1): enables, IBA
- Rgs7 (regulator of G protein signaling 7): enables, ISO; IEA
- Gnas (GNAS complex locus): enables, ISO
- F2r (coagulation factor II thrombin receptor): enables, IDA PMID:20215560
- Gria1 (glutamate receptor, ionotropic, AMPA1 (alpha 1)): enables, ISO
- Gng2 (guanine nucleotide binding protein (G protein), gamma 2): enables, IEA; ISS; ISO
- Rasd2 (RASD family, member 2): enables, IBA; IEA; ISO
- Plcb3 (phospholipase C, beta 3): enables, IEA; ISO
- Dynlt1b (dynein light chain Tctex-type 1B): enables, IDA PMID:17491591
- Cct5 (chaperonin containing TCP1 subunit 5): enables, ISS; IEA; ISO
- Oprm1 (opioid receptor, mu 1): enables, IBA; ISO
- Gng13 (guanine nucleotide binding protein (G protein), gamma 13): enables, IEA; ISS; IBA; ISO

Genes annotated directly: enables, IEA (12):
Gng10, Gng11, Gng12, Gng14, Gng3, Gng4, Gng5, Gng5c, Gng7, Gng8, Gngt1, Gngt2

Identifier: GO:0031681
Synonyms: G-beta protein subunit binding
Parent terms: is a protein binding
